# adrenocorticotropic hormone deficiency

Organism: Mus musculus
Source: Rat Genome Database disease ontology annotations
Evidence codes: IAGP association of genotype and phenotype; ISO sequence orthology

A hypopituitarrium that is characterized by a decreased or absent production of adrenocorticotropic hormone by the pituitary gland.

Genes annotated directly (2):
- Ep300 (E1A binding protein p300): ISO from ClinVar PMID:17299436
- Tbx19 (T-box 19): IAGP from MouseDO; ISO from OMIM; ISO from ClinVar PMID:12651888; 1 more

Identifier: DOID:0080150
Synonyms: ACTH deficiency; IAD; isolated ACTH deficiency; TBX19-RELATED CONDITION
Parent terms: is a genetic disease; is a Adrenal Insufficiency; is a hypopituitarism; is a hypoglycemia
